Compound: BMY 7378 dihydrochloride
Species: Homo sapiens
Database: DSigDB
Evidence: PubChem bioassay activity

Targets (1):
- KCNH2 (potassium voltage-gated channel subfamily H member 2): Potency 1.122 uM
